Organism: Homo sapiens
Source: ChEA3 tissue library, upper GI
Content: genes co-expressed with the factor in samples of this tissue

Co-expressed genes (300):
RP11-385J1.3, AC005189.6, RPS4XP4, U40455.1, RP11-341D18.6, EEF1A1P30, SLC67A1-AS, RP11-267M23.6, GABRB1, RPL7P19, NOS3, JSRP1, SETP9, TNN, RPL7AP8, RPL12P10, ZNF623, RP11-386M24.4, HNRNPA1P16, ZNF284, CRTAC1, AC002366.3, GLRB, CEMP1, LDLRAD4,
ZBED10P, RP11-57G10.1, ADGRF5P1, TMEM186, FAM216A, ZNF142, SPACA7, GUSBP4, RPL21P3, FTH1P15, SUPT20HL2, ZNF438, RP11-481A20.10, RPL5P3, RPS15AP11, AD000091.3, SPMIP11, PLK5, KLKP1, ODR4, ZFYVE19, C17orf58, SERPINA10, RPSAP70, CEP164,
WWC2, MBD5, NPIPA2, ZNF782, CNRIP1, RFXAP, PPIAP14, AC004019.10, CBX2, RP11-40H20.5, DNHD1, ZBED4, RP11-567M21.3, RPS2P48, CRPPA, POLR2M, INTS9, RP11-157K17.5, PCDHGB7, CNTN4, CTD-2006C1.10, DAB1, GRB14, RPL31P63, EGFEM1P,
RPL23AP35, AC016582.2, RXFP1, SUCLG1, RP11-169L17.3, SFRP4, EVA1A, ZNF681, NTMT1, RNF212, FBLN5, ELL3, ZNF845, SLFN12, TMEM175, C4orf17, TAMALIN, EEF1A1P4, LZTS1, CORT, HSPA7, FST, AC027612.3, MSRB1, SLC38A3,
MRRF, S1PR1, CTSO, ABRA, RP11-453N18.1, HAUS6P1, ULK3, RP11-98J23.2, FAM218A, POLR2J3, RAD18, NAT14, NDST3, WDR4, ZNF41, SYT2, CX3CL1, RBMS2, AFG2B, PELI2, FLACC1, H2AC14, TAF5L, AGGF1, F8A2,
MRS2, PRAP1, CDK11A, MMS22L, RBM48, NLGN3, NIPAL2, FOXI3, MTF2, FBXW7, WASHC2EP, ZNF607, ZNF654, DDX24, CTC-398G3.6, ZNF407, SMC5, NOX5, LOXL3, MITF, DPY19L2, RPL7AP11, MRPL50, CNIH2, OSBPL10,
STK36, RPF2, RP11-208G20.3, RPL15, ZNF571, ADAMTS12, CSMD3, ERCC6L2, H4C9, USP45, ZMAT5, AOC2, HINT2P1, PARPBP, MRPS5, SFXN5, PDE1C, FCHSD1, SNX25, ZNF439, ATXN10, ACCS, SUGCT, ANKHD1-EIF4EBP3, ZNF630,
CHST15, KCTD3, NAP1L2, MED29, UGDH, VPS9D1, RP5-966M1.6, DNAJB4, RSPH6A, RPL18P13, STUM, WFDC1, C4BPB, NEO1, HAUS7, BACH1, CTRC, EXOG, TMEM128, MLPH, TRIAP1, PLXDC2, STAU2, GABRR2, RNF138P1,
CTB-159G17.4, OAZ2, BCS1L, LCN15, FAT4, PAFAH2, LYLDT1, CTC-487M23.8, VPS13B, UPF3AP2, CFTR, RP11-613E4.4, GATB, OMP, NRSN1, LRRC8B, RFLNB, DADB-127H9.10, FSHR, RP1-181J22.1, DISP2, H3-5, OR13D1, SPATA31F1, TRIB2,
SVEP1, EGR3, CTHRC1, NUS1P3, LRRC37A3, CD226, CYP2D8P, RNF135, RHOQP3, RPS13P2, HEXD, RAP2CP1, VSIG10, RP11-484L7.2, RP11-173E2.1, PTX3, RP11-347C12.1, AP000563.2, IKBKGP1, ACTN4P1, ABCG2, AC104131.1, RARS2, RGPD1, MPRIPP1,
CIITA, TWSG1, DCLRE1B, TNNI1, RP11-805F19.4, GSE1, P2RY12, TRNT1, ARHGAP42P5, SLF1, MROH1, RP11-478C6.1, ABHD14B, RCBTB1, TASOR, RAB37, HSPA12A, KCNE1, LGMNP1, GJD3, REPS2, NCKAP5, MTIF2, RNF150, CC2D1A,
TRIM32, WNK3, TRPA1, GUCA1B, DPH7, NAA30, DNM1P47, EIF4EBP2, RP11-731D1.3, ZNF195, ENTREP2, ANKRD13C, ZNF579, RP11-73M18.11, RP11-172C16.4, ANGPTL2, EEF1GP5, NID1, POC1B, SLC25A34, BLMH, TMEM191B, RPL31, RP11-379K17.9, EML2

Transcription factor: ZNF624 (zinc finger protein 624)
